Organism: Homo sapiens
Source: Gene Ontology annotations
Aspect: molecular function
Evidence codes: ISS sequence or structural similarity

Genes annotated directly (1):
- SLC12A1 (solute carrier family 12 member 1): enables, ISS (part of transepithelial ammonium transport)

GO term: sodium:ammonium:chloride symporter activity
Enables the transfer of a solute or solutes from one side of a membrane to the other according to the reaction: Na+(out) + NH4+(out) + Cl-(out) = Na+(in) + NH4+(in) + Cl-(in).
Identifier: GO:7770002
Parent terms: is a sodium:chloride symporter activity
